microRNA set: chloroplast organization (GO:0009658)
Species: Arabidopsis thaliana
Database: miEAA, GO Annotations indirect mature

microRNAs (1):
- ath-miR172b-3p
